Organism: Macaca mulatta
Source: Gene Ontology annotations
Aspect: biological process
Evidence codes: IEA electronic annotation

Genes annotated directly: involved in, IEA (5):
CD28, FOXP3, TGFB1, USP44, ZBTB46

Further genes annotated to more specific terms (1):
TOX

GO term: regulatory T cell differentiation
The process in which a relatively unspecialized T cell acquires specialized features of a regulatory T cell. Regulatory T cells control or suppress immune responses through a variety of mechanisms and subsets include the CD4+CD25+ cell type as well as certain CD8+ cell types.
Identifier: GO:0045066
Synonyms: regulatory T lymphocyte differentiation; regulatory T-cell differentiation; regulatory T-lymphocyte differentiation; suppressor T cell differentiation; suppressor T lymphocyte differentiation; suppressor T-cell differentiation
Parent terms: is a T cell differentiation
Child terms with annotated genes: CD4-positive, CD25-positive, alpha-beta regulatory T cell differentiation (1)
